Organism: Homo sapiens
Source: Harmonizome dataset TISSUES Text-mining Tissue Protein Expression Evidence Scores
Set type: tissue
Association: protein-tissue associations from automated text-mining of biomedical literature
Measurement: association by text-mining

Genes (10):
PIGG SPEG DNAH12 DNAH14 DNAH5 DNAH9 DYNC1H1 MATK TPM3 MYLK

Gene set: hypanthium
The ringlike, cup-shaped, or tubular structure of a flower on which the sepals, petals, and stamens are borne, as in the flowers of the rose or cherry. (BRENDA Tissue and Enzyme Source Ontology, BTO_0002243)
